# PMC5606034 F4

Organism: Homo sapiens
Source: Enrichr library PFOCR Pathways 2023
Set type: genes read from a pathway figure of a published paper
Resource: https://pfocr.wikipathways.org/

Genes (18):
ASAH1 CMKLR2 ELK1 GPHRA GPHRB GPR155 HDAC10 HDAC4 HDAC5 HDAC6 LAMTOR3 MAP3K11 PLCG1 PPARD PRKD3 RFNG SIPA1L2 SPHK2

Study: PMC5606034
